Organism: Saccharomyces cerevisiae S288C
Source: Gene Ontology annotations
Aspect: biological process
Evidence codes: IBA biological aspect of ancestor; IDA direct assay; IEA electronic annotation; IMP mutant phenotype; TAS traceable author statement

Genes annotated directly (20):
- AIR2 (TRAMP complex RNA-binding subunit): involved in, IMP PMID:22319136
- DUS1: involved in, IDA PMID:12003496; IMP PMID:14970222
- DUS3: involved in, IMP PMID:14970222
- DUS4: involved in, IMP PMID:14970222
- IKI1 (Elongator subunit IKI1): involved in, IMP PMID:15769872; IBA
- KAE1: involved in, IDA PMID:23620299; IEA
- MOD5: involved in, IDA PMID:18852462; IMP PMID:3031456; TAS; IBA
- MSS1 (Mss1p): involved in, IEA
- PAP2 (non-canonical poly(A) polymerase PAP2): involved in, IMP PMID:22319136
- PUS4 (pseudouridine synthase PUS4): involved in, IDA PMID:9358157; IBA
- SMM1 (tRNA-dihydrouridine(20) synthase (NAD(+))): involved in, IDA PMID:12003496; IMP PMID:14970222; TAS
- TAD1 (tRNA-specific adenosine deaminase): involved in, IDA PMID:9707437; TAS; IBA
- TAD2: involved in, IDA PMID:10550050
- TAD3 (Tad3p): involved in, IDA PMID:10550050
- TAN1: involved in, IMP PMID:15037780; IEA; IBA
- THG1: involved in, IDA PMID:14633974; IEA
- TRM2: involved in, IDA PMID:10864043
- TRM8: involved in, IEA
- TRM82 (Trm82p): involved in, IBA
- TRM9: involved in, TAS; IEA

Genes annotated directly: involved in, TAS (10):
- NCL1
- PPM2
- PUS1 (pseudouridine synthase PUS1)
- PUS7 (pseudouridine synthase PUS7)
- SLM3 (tRNA-5-taurinomethyluridine 2-sulfurtransferase)
- TRM10
- TRM11
- TRM12
- TRM5
- TYW3

Further genes annotated to more specific terms (53):
- GCD14
- ELP2 (Elongator subunit ELP2)
- RIT1
- TRM112 (RNA methylation protein TRM112)
- TRM3
- TRM732
- SAP185 (Sap185p)
- FMT1 (methionyl-tRNA formyltransferase)
- TCD2
- CGI121 (Cgi121p)
- NFS1 (cysteine desulfurase)
- TYW1
- NBP35 (Fe-S cluster-binding ATPase)
- DEG1 (pseudouridine synthase DEG1)
- PUS6 (pseudouridine synthase PUS6)
- TRM7
- ELP4 (Elongator subunit ELP4)
- CFD1 (iron-sulfur cluster assembly protein CFD1)
- NCS6 (Ncs6p)
- GON7 (chromatin DNA-binding EKC/KEOPS complex subunit GON7)
- KRE33 (ribosome biosynthesis protein KRE33)
- SIT4 (type 2A-related serine/threonine-protein phosphatase SIT4)
- PUS9 (pseudouridine synthase PUS9)
- TRM1
- MTO1
- ISU1 (iron-binding protein ISU1)
- TCD1
- URM1 (ubiquitin-related modifier URM1)
- TRM44
- ABP140
- UBA4 (Uba4p)
- KTI12 (Kti12p)
- BUD32 (serine/threonine protein kinase BUD32)
- SAP190 (Sap190p)
- CBR1 (cytochrome-b5 reductase)
- RTT10
- ELP3 (Elongator subunit ELP3)
- TUM1 (thiosulfate sulfurtransferase)
- SUA5 (threonylcarbamoyladenylate synthase)
- GCD10
- RIB2
- ATS1 (Ats1p)
- PCC1 (chromatin DNA-binding EKC/KEOPS complex subunit PCC1)
- CIA1 (iron-sulfur cluster assembly protein CIA1)
- ELP6 (Elongator subunit ELP6)
- KTI11 (Kti11p)
- IKI3 (Elongator subunit IKI3)
- NCS2 (Ncs2p)
- ISU2 (putative iron-binding protein ISU2)
- HRR25 (serine/threonine protein kinase HRR25)
- PUS2 (pseudouridine synthase PUS2)
- QRI7 (putative N(6)-L-threonylcarbamoyladenine synthase)
- TRM13

GO term: tRNA modification
The covalent alteration of one or more nucleotides within a tRNA molecule to produce a tRNA molecule with a sequence that differs from that coded genetically.
Identifier: GO:0006400
Parent terms: is a tRNA processing; is a RNA modification
Child terms with annotated genes: tRNA wobble base modification (35); tRNA dihydrouridine synthesis (4); tRNA threonylcarbamoyladenosine modification (7); charged-tRNA amino acid modification (2); tRNA methylation (22); tRNA pseudouridine synthesis (7); wybutosine biosynthetic process (4); tRNA thio-modification (7); tRNA acetylation (2); cyclic threonylcarbamoyladenosine biosynthetic process (2); mitochondrial tRNA modification (6)
